# ZNF700 (zinc finger protein 700)

Organism: Homo sapiens
Source: ChEA3 tissue library, other lower GI
Content: genes co-expressed with the factor in samples of this tissue

Co-expressed genes (300):
PAXBP1, ZNF655, CHUK, RABGGTB, PPM1A, C2CD5, CH17-258A22.4, MBTD1, FBXO3, YTHDC2, SHLD2, ZBTB1, STXBP3, ZNF33A, CD46, PPP4R3B, RCOR3, PPP4R3A, SACM1L, CREBZF, PRPF39, SNX14, TRAPPC8, PDCD6IP, PAN3,
DDHD2, GABPA, CEPT1, AGPS, PHF10, MIS12, LEMD3, DDX3X, TRAPPC13, VPS36, UBA5, MYSM1, FBXL3, FAR1, SLC35A5, GPCPD1, FBXO11, SLC25A24, MIER3, CNOT6, PTBP3, SLC35A1, HNRNPU, TMEM168, ZNF12,
PCMTD1, PUM2, SF3B1, UBA6, MAP3K2, ZNF224, SLC25A46, VPS54, DMTF1, GOLGA8N, INTS6L, MARCHF7, PCMTD2, DHX15, ZNRF2, YWHAZ, TMEM181, UHRF2, FNBP1L, ZNF75D, DYNC1LI2, RCHY1, TENT2, FMR1, ZNF24,
SMAD4, CMTR2, TWF1, BNIP2, WWP1, UBA3, ZC3H11A, LAMTOR3, BIRC2, FASTKD1, KDM7A, CAPN7, USP33, PRDM10, CLK4, MFN1, KCTD9, RBL2, GPBP1, OGA, ZFP62, RANBP6, TASOR, PLEKHF2, RNF139,
CPOX, AGL, NPEPPS, FHIP2A, LIG4, PNRC2, ETNK1, POLR2B, UHMK1, DNAJB14, IREB2, USPL1, RPRD1A, DCUN1D1, MFSD8, ZNF17, ZDHHC17, BTBD1, FAM8A1, AP1G1, CBR4, OPA1, YES1, RGPD6, TAS2R20,
DDX17, TBK1, ZNF664, SUCLA2, FAM111A, FBXW2, ZDHHC21, YOD1, ORMDL1, WDR26, ZNF654, PKN2, ZBTB11, RNF138, RASA2, BRWD3, IGIP, ZNF180, ATG5, UBE2D3, OSBPL11, MICU2, ETV3, PCF11, AGO4,
NHLRC2, ODR4, RMP64, PPP6R3, ZNF780B, CD2AP, SPAG9, CCNJ, RBM27, CNOT8, CCNC, IQCB1, ZC3H7A, DCK, SCOC, SOS1, LRRC40, DCLRE1A, PAFAH1B1, KLHL12, CGGBP1, ZBTB44, NUFIP2, LTN1, TTC14,
SLC25A40, NUP50, RP11-488L18.4, SRP9, ITCH, EPS15, PPM1B, ABHD13, FAM76B, IBTK, SCYL2, HNRNPLL, PRKAA1, SRSF6, EXOC8, ZBTB26, DPP8, RBAK, RBM26, CASD1, UBE3A, RASA1, ABCB10, RAB14, TBC1D15,
SRSF1, UBL3, PAQR3, BROX, PPP3CB, NCKAP1, USP12, SLC25A36, STRN, UBE4A, CNOT6L, ZNF441, ZNF41, FAM20B, HBP1, OGT, SLC19A2, POLI, G3BP1, TBCEL, PJA2, ALG6, DDX6, FEZ2, TTC13,
CARNMT1, TNKS2, PTAR1, CLDN12, PAIP1, MARCHF6, SFPQ, ARHGAP12, MARCHF5, BRAF, ATAD1, DLD, CPEB3, NRAS, ZBTB33, ZNF182, ZNF146, ELMOD2, HP1BP3, NUP54, ZDHHC20, RNF14, NUP58, ZFAND5, NAPB,
SLC30A9, SNX13, ZNF107, XPO1, COG3, TRAPPC6B, BZW1, CPSF6, ZNF443, TIGD7, RRAS2, MFAP3, ZNF181, TIA1, FBXO30, TOMM70, SMIM15, PPTC7, NUDT12, PDE7A, STAG2, FAN1, ZBTB41, PPP2R2A, KLHL9,
CRBN, CLK1, LARP4, SP3, RPS6KB1, TMEM123, DCAF17, INSIG2, SMARCAD1, ZDHHC6, MAP4K3, IPO8, ZNF33B, ZNF207, TIAL1, CERT1, TMX3, USO1, NFYA, INTS2, ALG10B, ZNF770, PDIK1L, PLPP6, GPD2
